Gene set: L-Kynurenine
Species: Homo sapiens
Database: Harmonizome dataset HMDB Metabolites of Enzymes
Description: A kynurenine that has L configuration. (Chemical Entities of Biological Interest Ontology, CHEBI_16946)
Link: http://www.hmdb.ca/metabolites/HMDB00684
Set type: metabolite
Association: protein-metabolite associations by manual literature curation
Measurement: association by literature curation

Genes (7):
- KYAT3 (kynurenine aminotransferase 3)
- AFMID (arylformamidase)
- GOT2 (glutamic-oxaloacetic transaminase 2)
- KYNU (kynureninase)
- AADAT (aminoadipate aminotransferase)
- KYAT1 (kynurenine aminotransferase 1)
- KMO (kynurenine 3-monooxygenase)
